Decreased Susceptibility To Bacterial Infection Induced Morbidity/Mortality MP:0009789
Mus musculus, Enrichr library MGI Mammalian Phenotype Level 4 2024

Set type: genes associated with a phenotype
Resource: http://www.informatics.jax.org/

Genes (34):
- Cd14 (CD14 antigen)
- Ccr1 (C-C motif chemokine receptor 1)
- Ctsg (cathepsin G)
- Ptpn6 (protein tyrosine phosphatase, non-receptor type 6)
- Casp12 (caspase 12)
- Terf2ip (telomeric repeat binding factor 2, interacting protein)
- Nfkbib (nuclear factor of kappa light polypeptide gene enhancer in B cells inhibitor, beta)
- Il15 (interleukin 15)
- Cxcr2 (C-X-C motif chemokine receptor 2)
- Nmi (N-myc (and STAT) interactor)
- Pglyrp2 (peptidoglycan recognition protein 2)
- Vtcn1 (V-set domain containing T cell activation inhibitor 1)
- Fut2 (fucosyltransferase 2)
- Elane (elastase, neutrophil expressed)
- Usp15 (ubiquitin specific peptidase 15)
- Apcs (amyloid P component, serum)
- Tap1 (transporter 1, ATP-binding cassette, sub-family B (MDR/TAP))
- Gucy2c (guanylate cyclase 2c)
- Cd47 (CD47 antigen (Rh-related antigen, integrin-associated signal transducer))
- Ifi35 (interferon-induced protein 35)
- Spp1 (secreted phosphoprotein 1)
- Plekha7 (pleckstrin homology domain containing A7)
- ADGRE2
- Icam1 (intercellular adhesion molecule 1)
- Antxr2 (anthrax toxin receptor 2)
- Cxcl5 (C-X-C motif chemokine ligand 5)
- Cyld (CYLD lysine 63 deubiquitinase)
- Tlr2 (toll-like receptor 2)
- Rag2 (recombination activating gene 2)
- Tnfsf10 (tumor necrosis factor (ligand) superfamily, member 10)
- Pla2g7 (phospholipase A2, group VII (platelet-activating factor acetylhydrolase, plasma))
- Sdc1 (syndecan 1)
- Mycl (Mycl proto-oncogene, bHLH transcription factor)
- S100a9 (S100 calcium binding protein A9 (calgranulin B))
